Disease: Schwannomatosis
Species: Homo sapiens
Database: DisGeNET, curated associations
UMLS: C1335929
Class: Neoplastic Process

Associated genes (4):
- SMARCB1 (SWI/SNF related BAF chromatin remodeling complex subunit B1): score 0.80; CTD, GENOMICS_ENGLAND, ORPHANET; 4 papers
- LZTR1 (leucine zipper like post translational regulator 1): score 0.60; CTD, ORPHANET; 1 papers
- NF2 (NF2, moesin-ezrin-radixin like (MERLIN) tumor suppressor): score 0.58; CTD, ORPHANET; 1 papers
- COQ6 (coenzyme Q6, monooxygenase): score 0.31; ORPHANET; 1 papers
